microRNA set: negative regulation of nitric oxide biosynthetic process (GO:0045019)
Species: Homo sapiens
Database: miEAA, GO Annotations indirect mature

microRNAs (415):
hsa-let-7b-5p, hsa-miR-1-3p, hsa-miR-103a-3p, hsa-miR-106a-5p, hsa-miR-106b-5p, hsa-miR-107, hsa-miR-1180-3p, hsa-miR-1224-3p, hsa-miR-1226-5p, hsa-miR-1228-3p, hsa-miR-1233-5p, hsa-miR-1234-3p, hsa-miR-1237-5p, hsa-miR-1238-3p, hsa-miR-124-3p, hsa-miR-1245a, hsa-miR-1245b-3p, hsa-miR-1249-5p, hsa-miR-1251-3p, hsa-miR-1251-5p, hsa-miR-1252-5p, hsa-miR-1253, hsa-miR-125a-5p, hsa-miR-125b-5p, hsa-miR-1261,
hsa-miR-1262, hsa-miR-1273h-5p, hsa-miR-1277-5p, hsa-miR-128-1-5p, hsa-miR-128-2-5p, hsa-miR-1287-3p, hsa-miR-1293, hsa-miR-1321, hsa-miR-1343-3p, hsa-miR-135a-5p, hsa-miR-138-5p, hsa-miR-139-5p, hsa-miR-140-5p, hsa-miR-141-5p, hsa-miR-142-3p, hsa-miR-144-5p, hsa-miR-148a-5p, hsa-miR-148b-5p, hsa-miR-149-3p, hsa-miR-149-5p, hsa-miR-150-5p, hsa-miR-1538, hsa-miR-17-5p, hsa-miR-185-5p, hsa-miR-186-3p,
hsa-miR-186-5p, hsa-miR-18a-3p, hsa-miR-1908-5p, hsa-miR-190a-3p, hsa-miR-1911-3p, hsa-miR-192-5p, hsa-miR-193b-5p, hsa-miR-194-5p, hsa-miR-197-3p, hsa-miR-199a-5p, hsa-miR-200b-3p, hsa-miR-200c-3p, hsa-miR-203a-3p, hsa-miR-203b-5p, hsa-miR-208a-5p, hsa-miR-208b-5p, hsa-miR-20a-5p, hsa-miR-20b-5p, hsa-miR-21-5p, hsa-miR-2110, hsa-miR-218-5p, hsa-miR-219a-2-3p, hsa-miR-219b-3p, hsa-miR-221-3p, hsa-miR-2276-5p,
hsa-miR-2355-5p, hsa-miR-24-3p, hsa-miR-26b-5p, hsa-miR-27a-3p, hsa-miR-27b-3p, hsa-miR-302a-3p, hsa-miR-302b-3p, hsa-miR-302c-3p, hsa-miR-302d-3p, hsa-miR-302e, hsa-miR-302f, hsa-miR-30a-5p, hsa-miR-30b-3p, hsa-miR-30b-5p, hsa-miR-30c-1-3p, hsa-miR-30c-2-3p, hsa-miR-30c-5p, hsa-miR-30d-5p, hsa-miR-30e-5p, hsa-miR-3140-3p, hsa-miR-3141, hsa-miR-3165, hsa-miR-3175, hsa-miR-3178, hsa-miR-3185,
hsa-miR-3187-3p, hsa-miR-3191-3p, hsa-miR-3192-5p, hsa-miR-3194-5p, hsa-miR-32-5p, hsa-miR-3201, hsa-miR-323a-5p, hsa-miR-328-5p, hsa-miR-335-3p, hsa-miR-335-5p, hsa-miR-338-5p, hsa-miR-340-3p, hsa-miR-342-3p, hsa-miR-34b-5p, hsa-miR-34c-5p, hsa-miR-3609, hsa-miR-3615, hsa-miR-3616-3p, hsa-miR-363-5p, hsa-miR-3646, hsa-miR-3648, hsa-miR-3652, hsa-miR-3662, hsa-miR-3675-3p, hsa-miR-3689a-3p,
hsa-miR-3689b-3p, hsa-miR-3689c, hsa-miR-3689d, hsa-miR-372-3p, hsa-miR-373-3p, hsa-miR-377-3p, hsa-miR-379-3p, hsa-miR-380-3p, hsa-miR-383-3p, hsa-miR-3922-5p, hsa-miR-3943, hsa-miR-3973, hsa-miR-3976, hsa-miR-410-3p, hsa-miR-411-3p, hsa-miR-423-5p, hsa-miR-4259, hsa-miR-4270, hsa-miR-4271, hsa-miR-4277, hsa-miR-4284, hsa-miR-4286, hsa-miR-4287, hsa-miR-4290, hsa-miR-4293,
hsa-miR-4306, hsa-miR-4323, hsa-miR-4430, hsa-miR-4435, hsa-miR-4438, hsa-miR-4441, hsa-miR-4455, hsa-miR-4460, hsa-miR-4463, hsa-miR-4468, hsa-miR-4469, hsa-miR-4483, hsa-miR-4486, hsa-miR-4495, hsa-miR-4505, hsa-miR-4508, hsa-miR-4509, hsa-miR-4510, hsa-miR-4514, hsa-miR-4517, hsa-miR-452-3p, hsa-miR-4524a-3p, hsa-miR-4536-5p, hsa-miR-4644, hsa-miR-4645-5p,
hsa-miR-4668-3p, hsa-miR-4668-5p, hsa-miR-4673, hsa-miR-4676-5p, hsa-miR-4684-5p, hsa-miR-4685-3p, hsa-miR-4685-5p, hsa-miR-4691-5p, hsa-miR-4692, hsa-miR-4693-3p, hsa-miR-4701-3p, hsa-miR-4701-5p, hsa-miR-4716-5p, hsa-miR-4721, hsa-miR-4722-5p, hsa-miR-4723-5p, hsa-miR-4725-3p, hsa-miR-4728-5p, hsa-miR-4731-5p, hsa-miR-4739, hsa-miR-4742-5p, hsa-miR-4744, hsa-miR-4745-3p, hsa-miR-4747-3p, hsa-miR-4747-5p,
hsa-miR-4753-5p, hsa-miR-4756-5p, hsa-miR-4769-3p, hsa-miR-4773, hsa-miR-4775, hsa-miR-4781-3p, hsa-miR-4786-5p, hsa-miR-4789-5p, hsa-miR-4791, hsa-miR-4796-3p, hsa-miR-488-5p, hsa-miR-496, hsa-miR-5004-3p, hsa-miR-5007-3p, hsa-miR-5011-5p, hsa-miR-5089-5p, hsa-miR-5090, hsa-miR-511-3p, hsa-miR-512-3p, hsa-miR-513a-5p, hsa-miR-515-5p, hsa-miR-5193, hsa-miR-5196-5p, hsa-miR-5197-3p, hsa-miR-519d-3p,
hsa-miR-519d-5p, hsa-miR-519e-5p, hsa-miR-520a-3p, hsa-miR-520b-3p, hsa-miR-520c-3p, hsa-miR-520d-3p, hsa-miR-520e-3p, hsa-miR-520g-3p, hsa-miR-520h, hsa-miR-526b-3p, hsa-miR-548a-3p, hsa-miR-548a-5p, hsa-miR-548ab, hsa-miR-548ac, hsa-miR-548ad-5p, hsa-miR-548ae-3p, hsa-miR-548ae-5p, hsa-miR-548ah-3p, hsa-miR-548ah-5p, hsa-miR-548aj-3p, hsa-miR-548ak, hsa-miR-548am-3p, hsa-miR-548am-5p, hsa-miR-548ap-5p, hsa-miR-548aq-3p,
hsa-miR-548aq-5p, hsa-miR-548ar-3p, hsa-miR-548ar-5p, hsa-miR-548as-5p, hsa-miR-548au-5p, hsa-miR-548av-3p, hsa-miR-548ay-5p, hsa-miR-548az-3p, hsa-miR-548b-5p, hsa-miR-548bb-3p, hsa-miR-548bb-5p, hsa-miR-548c-3p, hsa-miR-548c-5p, hsa-miR-548d-3p, hsa-miR-548d-5p, hsa-miR-548e-3p, hsa-miR-548f-3p, hsa-miR-548h-3p, hsa-miR-548h-5p, hsa-miR-548i, hsa-miR-548j-3p, hsa-miR-548j-5p, hsa-miR-548n, hsa-miR-548o-5p, hsa-miR-548s,
hsa-miR-548w, hsa-miR-548x-3p, hsa-miR-548y, hsa-miR-548z, hsa-miR-556-5p, hsa-miR-5586-3p, hsa-miR-5589-5p, hsa-miR-559, hsa-miR-5681a, hsa-miR-5683, hsa-miR-5684, hsa-miR-5695, hsa-miR-5698, hsa-miR-574-5p, hsa-miR-575, hsa-miR-5787, hsa-miR-584-3p, hsa-miR-588, hsa-miR-590-3p, hsa-miR-605-5p, hsa-miR-6071, hsa-miR-6072, hsa-miR-6083, hsa-miR-6127, hsa-miR-6129,
hsa-miR-6130, hsa-miR-6133, hsa-miR-615-3p, hsa-miR-6165, hsa-miR-619-5p, hsa-miR-625-3p, hsa-miR-627-3p, hsa-miR-642a-5p, hsa-miR-647, hsa-miR-6504-3p, hsa-miR-6506-5p, hsa-miR-6507-5p, hsa-miR-651-3p, hsa-miR-660-3p, hsa-miR-663a, hsa-miR-670-3p, hsa-miR-6718-5p, hsa-miR-6731-3p, hsa-miR-6731-5p, hsa-miR-6732-5p, hsa-miR-6734-3p, hsa-miR-6736-5p, hsa-miR-6741-5p, hsa-miR-6742-3p, hsa-miR-6745,
hsa-miR-6749-3p, hsa-miR-6752-3p, hsa-miR-6752-5p, hsa-miR-6753-5p, hsa-miR-6754-5p, hsa-miR-6756-5p, hsa-miR-6758-5p, hsa-miR-6760-5p, hsa-miR-6766-5p, hsa-miR-6769a-3p, hsa-miR-6771-3p, hsa-miR-6775-5p, hsa-miR-6777-3p, hsa-miR-6778-3p, hsa-miR-6778-5p, hsa-miR-6779-5p, hsa-miR-6780a-5p, hsa-miR-6780b-5p, hsa-miR-6783-3p, hsa-miR-6783-5p, hsa-miR-6784-5p, hsa-miR-6785-5p, hsa-miR-6787-5p, hsa-miR-6788-5p, hsa-miR-6792-3p,
hsa-miR-6795-5p, hsa-miR-6797-5p, hsa-miR-6799-5p, hsa-miR-6804-5p, hsa-miR-6805-5p, hsa-miR-6806-5p, hsa-miR-6812-3p, hsa-miR-6817-5p, hsa-miR-6827-3p, hsa-miR-6828-3p, hsa-miR-6837-5p, hsa-miR-6838-3p, hsa-miR-6842-3p, hsa-miR-6842-5p, hsa-miR-6845-3p, hsa-miR-6846-5p, hsa-miR-6848-5p, hsa-miR-6849-3p, hsa-miR-6851-5p, hsa-miR-6852-5p, hsa-miR-6856-5p, hsa-miR-6858-3p, hsa-miR-6867-3p, hsa-miR-6867-5p, hsa-miR-6870-5p,
hsa-miR-6874-3p, hsa-miR-6877-5p, hsa-miR-6878-5p, hsa-miR-6880-5p, hsa-miR-6883-5p, hsa-miR-6885-5p, hsa-miR-6886-3p, hsa-miR-6887-5p, hsa-miR-6891-3p, hsa-miR-6892-3p, hsa-miR-7-5p, hsa-miR-7106-3p, hsa-miR-7106-5p, hsa-miR-7107-5p, hsa-miR-7109-5p, hsa-miR-7110-3p, hsa-miR-7110-5p, hsa-miR-7111-5p, hsa-miR-7113-3p, hsa-miR-7151-3p, hsa-miR-7160-3p, hsa-miR-744-5p, hsa-miR-766-5p, hsa-miR-769-5p, hsa-miR-7847-3p,
hsa-miR-7977, hsa-miR-8071, hsa-miR-8085, hsa-miR-873-5p, hsa-miR-876-3p, hsa-miR-889-3p, hsa-miR-9-5p, hsa-miR-92a-3p, hsa-miR-92b-3p, hsa-miR-92b-5p, hsa-miR-93-5p, hsa-miR-938, hsa-miR-939-3p, hsa-miR-940, hsa-miR-9500
